Organism: Homo sapiens
Source: Enrichr library DisGeNET
Set type: genes associated with a disease
Resource: https://www.disgenet.org

Genes (9):
CCBE1, VEGFC, ADAMTS3, KDR, FAT4, FLT4, VEGFA, AKT1, PTEN

Set: Lymphangioma
